cellular response to mycotoxin
Gallus gallus, Gene Ontology annotations

Any process that results in a change in state or activity of a cell (in terms of movement, secretion, enzyme production, gene expression, etc.) as a result of a mycotoxin stimulus. A mycotoxin is a toxic chemical substance produced by fungi.

Identifier: GO:0036146
Parent terms: is a response to mycotoxin; is a cellular response to toxic substance
Aspect: biological process
Evidence codes: IEA electronic annotation; IEP expression pattern

Genes annotated directly (2):
- CYP1A2 (cytochrome P450, family 1, subfamily A, polypeptide 2): involved in, IEP (has input T-2 Toxin) PMID:23702848
- CERS1 (ceramide synthase 1): involved in, IEA
